# positive regulation of protein transport (GO:0051222)

Organism: Mus musculus
Source: miEAA, GO Annotations indirect mature

microRNAs (23):
- mmu-miR-125b-5p
- mmu-miR-129-5p
- mmu-miR-17-5p
- mmu-miR-19a-3p
- mmu-miR-204-5p
- mmu-miR-207
- mmu-miR-211-5p
- mmu-miR-26a-5p
- mmu-miR-296-3p
- mmu-miR-297a-5p
- mmu-miR-298-5p
- mmu-miR-338-5p
- mmu-miR-34b-5p
- mmu-miR-351-5p
- mmu-miR-381-3p
- mmu-miR-466f-3p
- mmu-miR-467f
- mmu-miR-5101
- mmu-miR-539-3p
- mmu-miR-541-5p
- mmu-miR-582-3p
- mmu-miR-7b-5p
- mmu-miR-9-5p
